Organism: Canis lupus familiaris
Source: Gene Ontology annotations
Aspect: biological process
Evidence codes: IEA electronic annotation

Genes annotated directly (1):
- FASTKD4 (FASTK mitochondrial RNA regulator 4): involved in, IEA

Further genes annotated to more specific terms (1):
ANGEL2

GO term: mitochondrial mRNA processing
Steps involved in processing precursor RNAs arising from transcription of operons in the mitochondrial genome into mature mRNAs.
Identifier: GO:0090615
Parent terms: is a mitochondrial RNA metabolic process; is a mitochondrial RNA processing; is a mRNA processing
Child terms with annotated genes: mitochondrial mRNA 3'-end processing (1)
